Organism: Drosophila melanogaster
Source: Alliance of Genome Resources disease annotations
Evidence codes: IEA electronic annotation

Associated genes (2):
- dap (dacapo): implicated via orthology, IEA based on Cdkn1b (Rno)
- Max (Max): implicated via orthology, IEA based on MAX (Hsa)

Further genes annotated to more specific terms (2):
- Mnn1 (Menin 1)
- Ret (Ret oncogene)

Disease: multiple endocrine neoplasia
A syndrome that is characterized by tumors in at least two endocrine glands.
Identifier: DOID:3125
Synonyms: ENDOCRINE NEOPLASIA; familial endocrine adenomatoses; familial endocrine adenomatosis; multiple endocrine adenomatoses; multiple endocrine adenomatosis; multiple endocrine adenopathies
Parent terms: is a Multiple Primary Neoplasms; is a Hereditary Neoplastic Syndromes; is a Endocrine Gland Neoplasms
Child terms with annotated genes: multiple endocrine neoplasia type 2A (1); multiple endocrine neoplasia type 4 (1); multiple endocrine neoplasia type 2B (1); multiple endocrine neoplasia type 1 (1)
